# PD231043

Organism: Homo sapiens
Source: Probes & Drugs

Targets (11):
- ALOX12 (arachidonate 12-lipoxygenase, 12S type): biochemical pActivity 5.1
- CAWG_05553: cellular pActivity 5.63
- HTT (huntingtin): biochemical pActivity 5.45
- KDM4E (lysine demethylase 4E): biochemical pActivity 4.4
- KLF5 (KLF transcription factor 5): cellular pActivity 5.61
- KMT2A (lysine methyltransferase 2A): biochemical pActivity 4.5
- L3MBTL1 (L3MBTL histone methyl-lysine binding protein 1): biochemical pActivity 5.3
- LMNA (lamin A/C): biochemical pActivity 5.08
- PDLIM7 (PDZ and LIM domain 7): cellular pActivity 5.12
- TP53 (tumor protein p53): biochemical pActivity 4.9
- TSHR (thyroid stimulating hormone receptor): biochemical pActivity 4.5
